GO term: transketolase or transaldolase activity
Species: Xenopus laevis
Database: Gene Ontology annotations
Description: Catalysis of the transfer of an aldehyde or ketonic group from one compound (donor) to another (acceptor).
Identifier: GO:0016744
Synonyms: transferase activity, transferring aldehyde or ketonic groups
Parent terms: is a transferase activity
Child terms with annotated genes: transaldolase activity (1); transketolase activity (3)
Aspect: molecular function
Evidence codes: IEA electronic annotation

Genes annotated directly (2):
- tkt.S (transketolase S homeolog): enables, IEA
- tkt.L (transketolase L homeolog): enables, IEA

Further genes annotated to more specific terms (2):
- tktl2.L (transketolase-like 2 L homeolog)
- taldo1.L (transaldolase 1 L homeolog)
